Transcription factor: HES3 (hes family bHLH transcription factor 3)
Species: Homo sapiens
Database: ChEA3 tissue library, all tissues
Content: genes co-expressed with the factor in samples of this tissue

Co-expressed genes (300):
CLDN6, ZSCAN10, LIN28A, VRTN, POU5F1, PODXL, TRIM71, RCOR2, LRRK1, FGFR1, SLC7A3, SEPHS1, DNMT3B, FZD7, PHC1P1, CYP2S1, TEAD2, C13orf42, SALL2, PHC1, PRDM14, EPHA1, TENT5B, LRRN1, FBN3,
LARGE2, RCC2, GPC4, FIGNL2, RBPMS2, ARID3B, PCDH1, HMGA1, ZBTB12, MFGE8, KIF26A, CBX2, IGF2BP1, PKDCC, FOXH1, CECR2, TRIM28, SPINDOC, CBS, IGF2BP3, SEMA6A, JARID2, DBN1, SFRP1, CNMD,
TCF7L1, ADAMTS7, NACC1, CD24, ILF3, PFAS, SLC16A1, SMARCD1, SMO, ABHD12B, CARM1, FBXL19, HHLA1, HNRNPA1, HOXB1, MAD2L2, COL26A1, SALL1, GPR176, LOC102724560, APELA, PRMT1, SYNGAP1, TCF3, ALPL,
AKIRIN1, ZNF219, ZIC3, SCGB3A2, N4BP3, HNRNPM, YBX2, LMNB1, KHSRP, LMNB2, AIF1L, RBPMS, FRAS1, COL18A1, IGFBP2, KDM2B, TMEFF1, GLDC, UNG, PHGDH, PARP1, NASP, SOX13, NT5DC2, NLN,
LLGL1, CACHD1, VANGL2, SMARCC1, MTA3, IGLON5, USP44, FUS, PTBP1, ZFP42, NLGN4X, FOXD3, VASH2, EHMT2, SLC39A1, TUBB, DCAF15, GRIK5, TKT, GLI2, SERPINH1, HNRNPA0, IPO5, PTK7, MYH10,
PBX2, SFRP2, EPHB4, CAD, CARHSP1, ADGRL1, PALM3, LIN28B, ICMT, ZNF423, ANOS1, OLFM2, G3BP2, ZIC5, HNRNPL, MCM5, DPPA4, ADGRL2, HNRNPAB, F11R, AASS, TRIM24, PRR12, CACNG7, CTB-50L17.10,
STRN4, SALL4, LAPTM4B, HNRNPD, PLA2G3, PGAM1, PSIP1, FADS2, KCNK5, RRAS2, EEF2, RAC3, SERBP1, PELP1, LSR, GJA1, RNF44, ARHGEF19, NIPSNAP1, NECTIN1, SNRPA, PAICS, PTPRS, BSG, FAM220CP,
ERCC2, HMGB3, UGP2, ZNF589, KDM1A, HIP1, PLPPR3, BCL9, ZMYM3, CDC25A, DAG1, SINHCAF, MDK, G3BP1, CHAF1A, DPYSL3, CLN8, SLC29A1, MCM4, NECTIN2, POLD1, GATAD2A, KDM4A, EIF5A, SNRPN,
WWC2, MSH2, NONO, G6PC3, TERF1, FZD2, PLCB3, JADE1, NR6A1, TDRP, DAZAP1, NUP205, TEAD4, GFPT2, GALNT17, LPCAT1, MFAP2, L1TD1, HNRNPC, XRCC5, MCM3, AHCY, MLEC, RASL11B, PSAT1,
CNN2, SLC7A8, TAF15, POLRMT, HNRNPA3, CGNL1, RBM12, EPHX3, SREBF2, GTF3C1, BAX, UTF1, QPRT, CCAR2, SEMA4C, NKX1-2, SOX2, FSCN1, GAL3ST3, EXTL3, TCOF1, CRIPTO, NME4, KHDRBS1, HSP90AB1,
ANKS6, TUNAR, SLC1A5, PIMREG, HTR7, BUB1B, TBC1D16, LARP1, MTA1, GANAB, MID1IP1, RIMS4, PPP1CC, RND2, NOTCH3, TTLL12, KIFC1, JPT2, MARCKSL1, NALF2, WDHD1, LINGO1, PDIA3, SELENON, PATZ1,
ABL1, GINS1, HCFC1, PRRC2A, SFPQ, NSD1, CHD4, PDZD4, WNT8A, HNRNPU, NLGN2, AC007325.2, RAB34, CHERP, BEND4, ADAMTS19, SMARCA4, TIMELESS, SLC5A6, SH3PXD2B, SMPDL3B, TAF6, UBFD1, HNRNPA2B1, LGR4
